Organism: Homo sapiens
Source: ChEA3 tissue library, adipose
Content: genes co-expressed with the factor in samples of this tissue

Co-expressed genes (300):
ZBTB7B, GET4, SLC2A4RG, GAS2L1, AGPAT2, ARHGEF40, LRP3, GLI4, ZNF358, PNPLA2, SLC25A10, POLR2E, DECR2, DUS1L, MMP15, CDK2AP2, BOK, DGAT1, WFS1, TMEM143, RNPEPL1, EFNB1, AGPAT3, TOLLIP, UCKL1,
SYNGR2, RILP, TMEM259, ZFTRAF1, ZNF768, SLC29A4, PIGQ, LIPE, GRINA, RAB11B, PALM, ABHD17A, IGSF8, TLE5, SPSB3, TESK1, FBXW5, GTPBP6, DPP7, AKT2, TMEM175, TYSND1, NAPA, PACS2, GRAMD4,
MRPL38, ARL2, PPP1R16A, CTBP1, GPRC5C, SLC38A10, CCDC106, ABCD1, RNF208, ACBD4, RXRA, CYB5R3, TP53I13, DGKZ, LRP5, STRN4, RFNG, TMCO4, MRPL41, ZNF385A, INTS15, CPTP, INF2, NOXA1, RHBDD2,
VWA1, KIAA2013, SOD3, TLE2, NME3, RABL6, CEBPA, HMG20B, STK40, RHOT2, POLRMT, PWWP2B, PIM3, CST3, EGLN2, H1-10, INPP5E, SAMD1, CKB, RBM42, GPX1, ZNF524, PEX10, CHADL, PFKL,
ASPSCR1, TSR3, UBXN6, GIPC1, SDR39U1, KIFC2, ARAF, GPT, MAP3K10, GPS1, RDH5, CLUH, G0S2, CRAT, PARP10, ZFPL1, TNK2, CCDC92, EXOC3, ZGPAT, TMUB1, TMEM129, RALY, TKT, NLRX1,
MAP3K11, ABCA2, SYVN1, BAG6, NHERF2, MXD4, H2AJ, NR1H2, MRPS26, C1orf35, ARRDC1, SIVA1, ATP6V0E2, NDUFV1, NAGLU, CITED4, YBX2, GPER1, ATG4B, RARRES2, GNPTG, TMC6, NELFA, AURKAIP1, LZTR1,
NDUFB7, MIIP, USF2, NDUFS8, MAF1, VEGFB, STK11, POLR2L, TRIM8, CFD, RANBP3, NPEPL1, MARCHF2, SCRN2, GPX4, FAM174C, TLE1, OGDH, AKT1, CHCHD10, ATP5F1D, CEP170B, FAM89B, NAPRT, C16orf86,
ZNF467, MBD3, PARP3, SIX5, ZDHHC8, BCAM, RCC1L, CLPTM1L, LGALS3BP, PAXX, ARL8A, PEX14, EPHX1, OCEL1, ALDH16A1, PC, GSDMD, MTG2, SSBP4, BRF1, FADS3, PRR14, LZTS2, PHLDA3, C1QTNF4,
ATG4D, MRPL4, PRKACA, TEAD2, MADCAM1, PIN1, JUP, TRIR, MCRIP1, SIGIRR, RBP4, TRAPPC6A, NELFB, TRMT2A, FBXL15, FOXP4, BTBD2, MLF2, FAM234A, C1orf159, FASTK, TUSC1, MAPRE3, SLC2A8, TRMT61A,
MED22, HSPB2-C11orf52, WIZ, MGAT3, SYCE1L, KIF26A, LRFN4, SCAND1, IKBKG, NSUN5, ECI1, REXO1, ZNF865, SH3GLB2, CCDC124, TRIM47, TBC1D17, BAD, NME4, DNAJC30, RBCK1, UBE2J2, DDAH2, SNX21, PPP1R26,
SIRT2, CDC34, TFE3, TBKBP1, SLC35A4, MRPS34, ADRA2A, NATD1, ATP13A2, PIGZ, NDN, LIME1, GTPBP3, SLC12A7, TSPO, TYK2, OXLD1, STUB1, MESP1, COL18A1, WRAP73, ECH1, ASCC2, RPS19BP1, ZNF775,
MAP1LC3A, DDT, TRADD, SF3A2, UBAC1, QTRT1, KANK3, LAMB3, CNTFR, UNC119, WBP2, SSNA1, PRDX2, CLEC3B, TECR, COQ8A, KIFC3, DAB2IP, HIGD2A, IRX2-DT, HSD17B1, MED16, PPDPF, MOSPD3, ACADS

Transcription factor: REPIN1 (replication initiator 1)
